signal recognition particle
Candida dubliniensis CD36, Gene Ontology annotations

A complex of protein and RNA which facilitates translocation of proteins across membranes.

Identifier: GO:0048500
Parent terms: is a ribonucleoprotein complex; part of cytoplasm
Aspect: cellular component
Evidence codes: IEA electronic annotation

Genes annotated directly: part of, IEA (5):
SRP54, CD36_62700, CD36_01790, SEC65, CD36_43650
